# Biliary Tract Carcinoma

Organism: Homo sapiens
Source: Harmonizome dataset DisGeNET Gene-Disease Associations
Set type: disease
Association: gene-disease associations curated from genetic association studies
Measurement: genetic association by data aggregation from genome-wide association and other genetic association studies

Genes (24):
DCC, ATM, MUC1, SERPINB5, SMAD4, KRAS, SCT, RRM1, EGFR, PIK3CA, XRCC1, CDKN1B, PIK3CG, PIK3CD, DNMT3B, SKP2, CEACAM5, H2AX, HRAS, PIK3CB, FGFR2, DAP, TP53, SRC

Link: https://www.disgenet.org/browser/0/1/0/C4745063
